Relations of Homo sapiens TRIM37 in curated interaction databases, through Pathway Commons

TRIM37 interacts with ABCD3 (BioGRID) [PMID 33194618]; ACTA1 (BioGRID) [PMID 32908313]; ACTB (BioGRID) [PMID 33194618]; ACTBL2 (BioGRID) [PMID 33194618]; ACTC1 (BioGRID) [PMID 33194618]; ACTN1 (BioGRID) [PMID 33194618]; ACTN4 (BioGRID) [PMID 33194618]; ACTR2 (BioGRID) [PMID 33194618]; ACTR3 (BioGRID) [PMID 33194618]; AFMID (BioGRID) [PMID 32908313]; AHNAK (BioGRID) [PMID 33194618]; AKAP8 (BioGRID) [PMID 32908313]; ALB (BioGRID) [PMID 32908313, 33194618]; ALDOA (BioGRID) [PMID 33194618]; ALMS1 (BioGRID) [PMID 32908313]; ALYREF (BioGRID) [PMID 33194618]; ANKHD1 (BioGRID) [PMID 32908313]; ANKLE2 (BioGRID) [PMID 32908313]; ANKRD11 (IntAct/BioGRID) [PMID 24722188]; ANKRD12 (BioGRID) [PMID 32908313]; ANPEP (BioGRID) [PMID 33194618]; ANXA1 (BioGRID) [PMID 33194618]; ANXA2 (BioGRID) [PMID 33194618]; ANXA5 (BioGRID) [PMID 33194618]; AP3S1 (BioGRID) [PMID 32908313].
TRIM37 interacts with APEX2 (IntAct/BioGRID/HPRD) [PMID 16189514]; APOA1 (BioGRID) [PMID 33194618]; APTX (IntAct/BioGRID/HPRD) [PMID 16713569]; AQP1 (IntAct/BioGRID) [PMID 32296183]; ARF4 (BioGRID) [PMID 33194618]; ARG1 (BioGRID) [PMID 32908313]; ARHGAP22 (BioGRID) [PMID 32908313]; ARHGAP29 (BioGRID) [PMID 32908313]; ARHGAP31 (BioGRID) [PMID 32908313]; ARHGEF18 (BioGRID) [PMID 32908313]; ARNT2 (BioGRID) [PMID 24722188]; ARPC1B (BioGRID) [PMID 33194618]; ARPC2 (BioGRID) [PMID 33194618]; ARPC3 (BioGRID) [PMID 33194618]; ARPC4 (BioGRID) [PMID 33194618]; ATG16L1 (BioGRID) [PMID 37689310]; ATM (BioGRID) [PMID 30254148, 32572790]; ATP1B4 (BioGRID) [PMID 32916597]; ATP2A2 (BioGRID) [PMID 33194618]; ATP5F1A (BioGRID) [PMID 33194618]; ATP5F1B (BioGRID) [PMID 33194618]; ATXN1 (BioGRID) [PMID 32908313]; AXIN1 (IntAct/BioGRID) [PMID 26871637]; B2M (BioGRID) [PMID 33194618]; BAG2 (BioGRID) [PMID 33194618].
TRIM37 interacts with BASP1 (BioGRID) [PMID 33194618]; BBS7 (IntAct/BioGRID) [PMID 28514442]; BCAP31 (BioGRID) [PMID 33194618]; BCOR (BioGRID) [PMID 32908313]; BEND3 (BioGRID) [PMID 32908313]; BICD1 (BioGRID) [PMID 28718761]; BMI1 (BioGRID) [PMID 25470042]; BORCS6 (IntAct/BioGRID) [PMID 26186194, 28514442, 32908313, 33961781, 34079125]; BUB1B (BioGRID) [PMID 32908313]; BYSL (IntAct/BioGRID/HPRD) [PMID 16189514, 25416956, 32296183]; C2CD3 (BioGRID) [PMID 32908313]; CALM1 (BioGRID) [PMID 33194618]; CALM2 (BioGRID) [PMID 33194618]; CALM3 (BioGRID) [PMID 33194618]; CAMK2G (BioGRID) [PMID 33194618]; CAMSAP1 (BioGRID) [PMID 32908313]; CAMSAP2 (BioGRID) [PMID 32908313]; CANX (BioGRID) [PMID 33194618]; CAPZA1 (BioGRID) [PMID 33194618]; CAPZB (BioGRID) [PMID 33194618]; CARD11 (BioGRID) [PMID 33194618]; CAV1 (BioGRID) [PMID 33194618]; CAV2 (BioGRID) [PMID 33194618]; CAVIN1 (BioGRID) [PMID 33194618]; CCAR2 (BioGRID) [PMID 32908313].
TRIM37 interacts with CCDC102A (BioGRID) [PMID 32908313]; CCDC14 (BioGRID) [PMID 24613305, 32908313]; CCDC33 (IntAct/BioGRID) [PMID 10688190, 19447967]; CCN1 (BioGRID) [PMID 32908313]; CCNB1 (BioGRID) [PMID 32908313]; CD59 (BioGRID) [PMID 33194618]; CDC16 (IntAct/BioGRID) [PMID 28514442, 33961781]; CDC20B (IntAct/BioGRID) [PMID 25416956, 32296183]; CDC42 (BioGRID) [PMID 33194618]; CDC7 (IntAct/BioGRID) [PMID 32296183]; CDK5RAP2 (IntAct/BioGRID) [PMID 21988832]; CDKL3 (IntAct/BioGRID) [PMID 32296183]; CELA1 (BioGRID) [PMID 33194618]; CEP128 (IntAct/BioGRID) [PMID 26638075]; CEP131 (BioGRID) [PMID 32908313]; CEP152 (BioGRID) [PMID 32908313]; CEP170 (BioGRID) [PMID 32908313]; CEP170B (BioGRID) [PMID 32908313]; CEP192 (BioGRID) [PMID 24613305, 32908313]; CEP250 (BioGRID) [PMID 23443559]; CEP350 (BioGRID) [PMID 32908313]; CEP63 (IntAct/BioGRID) [PMID 26638075]; CEP85 (BioGRID) [PMID 32908313]; CEP89 (IntAct/BioGRID) [PMID 26638075]; CFAP184 (BioGRID) [PMID 33961781].
TRIM37 interacts with CFAP418 (IntAct) [PMID 36233334]; CFL1 (BioGRID) [PMID 33194618]; CKAP4 (BioGRID) [PMID 33194618]; CLIC1 (BioGRID) [PMID 33194618]; CLTC (BioGRID) [PMID 33194618]; CNBP (BioGRID) [PMID 32908313]; CNTROB (IntAct/BioGRID) [PMID 26638075, 32908313, 33983387]; COG4 (BioGRID) [PMID 33194618]; COPA (BioGRID) [PMID 33194618]; COPB1 (IntAct/BioGRID/HPRD) [PMID 16189514, 32296183]; COPB2 (BioGRID) [PMID 32908313]; CORO1B (BioGRID) [PMID 33194618]; CORO1C (BioGRID) [PMID 33194618]; CPNE7 (BioGRID) [PMID 33194618]; CPSF6 (BioGRID) [PMID 32908313]; CRIM1 (BioGRID) [PMID 32908313]; CSTPP1 (BioGRID) [PMID 32908313]; CTNNB1 (BioGRID) [PMID 26395261]; CUL3 (BioGRID) [PMID 35563538]; CWF19L2 (IntAct/BioGRID) [PMID 25416956, 32296183]; CYB5B (BioGRID) [PMID 33194618]; DARS1 (BioGRID) [PMID 33194618]; DBN1 (BioGRID) [PMID 33194618]; DCAF15 (BioGRID) [PMID 31452512]; DCD (BioGRID) [PMID 32908313, 33194618].
TRIM37 interacts with DCLRE1A (BioGRID) [PMID 32908313]; DDX21 (BioGRID) [PMID 33194618]; DDX39B (BioGRID) [PMID 33194618]; DDX41 (BioGRID) [PMID 33194618]; DDX6 (IntAct/BioGRID) [PMID 25416956]; DHX9 (BioGRID) [PMID 33194618]; DIAPH3 (BioGRID) [PMID 32908313]; DIRAS2 (BioGRID) [PMID 33194618]; DISC1 (IntAct/BioGRID) [PMID 31413325, 33961781]; DLAT (BioGRID) [PMID 33194618]; DLG5 (BioGRID) [PMID 32908313]; DLGAP5 (IntAct/BioGRID/HPRD) [PMID 16189514]; DOCK7 (BioGRID) [PMID 33194618]; DSCAM (IntAct) [PMID 35914814]; DSG1 (BioGRID) [PMID 32908313]; DSP (BioGRID) [PMID 32908313]; DSTN (BioGRID) [PMID 33194618]; DTNB (IntAct/BioGRID) [PMID 32296183]; DUSP16 (BioGRID) [PMID 33961781]; DUSP6 (BioGRID) [PMID 32606764]; DZIP1L (IntAct/BioGRID) [PMID 32296183]; ECH1 (BioGRID) [PMID 33194618]; EDC3 (BioGRID) [PMID 32908313]; EEF1A1 (BioGRID) [PMID 33194618]; EEF1G (BioGRID) [PMID 33194618].
TRIM37 interacts with EEF2 (BioGRID) [PMID 33194618]; EFHD1 (BioGRID) [PMID 33194618]; EGLN3 (BioGRID) [PMID 26972000]; EIF4A2 (BioGRID) [PMID 33194618]; ELAVL1 (BioGRID) [PMID 19322201]; ELOA (IntAct/BioGRID) [PMID 32296183]; ELOA2 (IntAct/BioGRID/HPRD) [PMID 16189514]; EMD (BioGRID) [PMID 33194618]; EN1 (BioGRID) [PMID 33961781]; ENO1 (BioGRID) [PMID 33194618]; EPHA4 (IntAct) [PMID 31413325]; EPPK1 (BioGRID) [PMID 33194618]; ERCC4 (BioGRID) [PMID 33961781]; ERFE (BioGRID) [PMID 32908313]; ERLIN1 (BioGRID) [PMID 33194618]; ESR2 (BioGRID) [PMID 29509190]; EWSR1 (IntAct/BioGRID/HPRD) [PMID 16189514]; EZH2 (BioGRID) [PMID 25470042]; FAF2 (BioGRID) [PMID 33194618]; FAM107A (IntAct/BioGRID/HPRD) [PMID 16189514, 25416956]; FAM124B (IntAct/BioGRID/HPRD) [PMID 10688190, 16189514, 19447967]; FAM161A (IntAct/BioGRID) [PMID 25416956]; FAM193A (BioGRID) [PMID 32908313]; FAM50B (IntAct/BioGRID) [PMID 25416956]; FAM83H (BioGRID) [PMID 33194618].
TRIM37 interacts with FAU (BioGRID) [PMID 32908313]; FBL (BioGRID) [PMID 33194618]; FBN1 (BioGRID) [PMID 32908313]; FBN2 (BioGRID) [PMID 32908313]; FCRL2 (BioGRID) [PMID 33194618]; FGB (BioGRID) [PMID 33194618]; FGF14 (BioGRID) [PMID 33961781]; FGG (BioGRID) [PMID 33194618]; FHL2 (BioGRID) [PMID 32908313]; FLII (BioGRID) [PMID 33194618]; FLNB (BioGRID) [PMID 33194618]; FSCN1 (BioGRID) [PMID 33194618]; FTH1 (BioGRID) [PMID 33194618]; FXR1 (BioGRID) [PMID 33194618]; FXR2 (IntAct/BioGRID/HPRD) [PMID 16189514]; G6PD (BioGRID) [PMID 33194618]; GAPDH (BioGRID) [PMID 33194618]; GAPDHS (BioGRID) [PMID 33194618]; GATAD2B (BioGRID) [PMID 32908313]; GIGYF1 (BioGRID) [PMID 32908313]; GIGYF2 (BioGRID) [PMID 32908313]; GIPC1 (BioGRID) [PMID 33194618]; GNAS (BioGRID) [PMID 33194618]; GNB1 (BioGRID) [PMID 33194618]; GPRC5A (BioGRID) [PMID 33194618].
TRIM37 interacts with GRN (BioGRID) [PMID 32908313]; GSN (BioGRID) [PMID 33194618]; GTSE1 (BioGRID) [PMID 32908313]; H1-0 (IntAct/BioGRID) [PMID 30021884]; H1-2 (BioGRID) [PMID 32908313]; H1-5 (BioGRID) [PMID 33194618]; H2AC20 (BioGRID) [PMID 25470042]; H2AC4 (BioGRID) [PMID 27832544, 33194618]; H2AC8 (BioGRID) [PMID 27832544, 33194618]; H2BC11 (BioGRID) [PMID 33194618]; H2BC15 (BioGRID) [PMID 33194618]; H3-4 (BioGRID) [PMID 25470042]; H3-7 (BioGRID) [PMID 33194618]; H4C1 (BioGRID) [PMID 33194618]; H4C11 (BioGRID) [PMID 33194618]; H4C12 (BioGRID) [PMID 33194618]; H4C13 (BioGRID) [PMID 33194618]; H4C14 (BioGRID) [PMID 33194618]; H4C15 (BioGRID) [PMID 33194618]; H4C16 (BioGRID) [PMID 33194618]; H4C2 (BioGRID) [PMID 33194618]; H4C3 (BioGRID) [PMID 33194618]; H4C4 (BioGRID) [PMID 33194618]; H4C5 (BioGRID) [PMID 33194618]; H4C6 (BioGRID) [PMID 33194618].
TRIM37 interacts with H4C8 (BioGRID) [PMID 33194618]; H4C9 (BioGRID) [PMID 33194618]; HACD3 (BioGRID) [PMID 33194618]; HASPIN (BioGRID) [PMID 33961781]; HAUS6 (BioGRID) [PMID 32908313]; HIF1A (BioGRID) [PMID 34611473]; HLA-C (BioGRID) [PMID 33194618]; HLCS (BioGRID) [PMID 32908313]; HMGA1 (BioGRID) [PMID 32908313, 33194618]; HNF1B (BioGRID) [PMID 32908313]; HNRNPA1 (BioGRID) [PMID 33194618]; HNRNPA2B1 (BioGRID) [PMID 33194618]; HNRNPC (BioGRID) [PMID 33194618]; HNRNPD (BioGRID) [PMID 33194618]; HNRNPH1 (BioGRID) [PMID 33194618]; HNRNPU (BioGRID) [PMID 33194618]; HRNR (BioGRID) [PMID 32908313]; HSP90AA1 (BioGRID) [PMID 22939624, 33194618]; HSP90AB1 (IntAct/BioGRID) [PMID 22939624, 33194618]; HSP90B1 (BioGRID) [PMID 33194618]; HSPA1A (BioGRID) [PMID 33194618]; HSPA1B (BioGRID) [PMID 33194618]; HSPA5 (BioGRID) [PMID 33194618]; HSPA7 (BioGRID) [PMID 33194618]; HSPA8 (BioGRID) [PMID 32908313, 33194618].
TRIM37 interacts with HSPA9 (BioGRID) [PMID 33194618]; HSPB1 (BioGRID) [PMID 33194618]; HSPD1 (BioGRID) [PMID 33194618]; HUWE1 (BioGRID) [PMID 35921902]; IGFBP7 (BioGRID) [PMID 32908313]; IKBKG (BioGRID) [PMID 30254148, 32572790]; ILF3 (BioGRID) [PMID 33194618]; IMMT (BioGRID) [PMID 33194618]; IQGAP1 (BioGRID) [PMID 33194618]; IRF2BP1 (BioGRID) [PMID 32908313]; IRF2BP2 (BioGRID) [PMID 32908313]; ITGB1 (BioGRID) [PMID 33194618]; ITPRID2 (BioGRID) [PMID 33194618]; JMJD1C (BioGRID) [PMID 32908313]; KAT5 (IntAct/BioGRID) [PMID 25416956]; KEAP1 (BioGRID) [PMID 28416489, 32916597]; KIAA0408 (IntAct/BioGRID/HPRD) [PMID 16189514]; KIAA0753 (BioGRID) [PMID 24613305, 32908313]; KIF14 (BioGRID) [PMID 32908313]; KIF20A (BioGRID) [PMID 31586073]; KIF23 (BioGRID) [PMID 31586073]; KIF27 (BioGRID) [PMID 33194618]; KIF9 (IntAct/BioGRID) [PMID 25416956]; KMT2D (BioGRID) [PMID 32908313]; KNSTRN (BioGRID) [PMID 33961781].
TRIM37 interacts with KRBA1 (BioGRID) [PMID 32908313]; KRT1 (BioGRID) [PMID 33194618]; KRT10 (BioGRID) [PMID 33194618]; KRT14 (BioGRID) [PMID 33194618]; KRT18 (BioGRID) [PMID 33194618]; KRT19 (BioGRID) [PMID 33194618]; KRT2 (BioGRID) [PMID 33194618, 33961781]; KRT38 (BioGRID) [PMID 33961781]; KRT5 (BioGRID) [PMID 33194618]; KRT6A (BioGRID) [PMID 33194618]; KRT6B (BioGRID) [PMID 33194618]; KRT7 (BioGRID) [PMID 33194618]; KRT74 (BioGRID) [PMID 33194618]; KRT8 (BioGRID) [PMID 33194618]; KRT9 (BioGRID) [PMID 33194618]; LATS2 (BioGRID) [PMID 24255178]; LDHA (BioGRID) [PMID 33194618]; LDLR (BioGRID) [PMID 32908313]; LGALS1 (BioGRID) [PMID 33194618]; LIMA1 (BioGRID) [PMID 33194618]; LMNA (BioGRID) [PMID 33194618]; LRP1 (BioGRID) [PMID 32908313]; LRRC59 (BioGRID) [PMID 33194618]; LRRFIP1 (BioGRID) [PMID 33194618]; LRRFIP2 (BioGRID) [PMID 33194618].
TRIM37 interacts with LTBR (BioGRID) [PMID 11279055]; LUC7L2 (BioGRID) [PMID 32908313]; LURAP1 (BioGRID) [PMID 33961781]; LZTS2 (BioGRID) [PMID 29395067, 32908313]; MACROH2A1 (BioGRID) [PMID 33194618]; MAEA (BioGRID) [PMID 32908313]; MAGEB18 (IntAct/BioGRID/HPRD) [PMID 16189514]; MAP10 (BioGRID) [PMID 33961781]; MAP1A (BioGRID) [PMID 32908313]; MAP4 (BioGRID) [PMID 32908313]; MAP7D3 (BioGRID) [PMID 32908313]; MAPK12 (IntAct/BioGRID) [PMID 32707033]; MCM10 (IntAct/BioGRID/HPRD) [PMID 10688190, 16189514, 19447967]; MCM3AP (BioGRID) [PMID 32908313]; MCRS1 (IntAct/BioGRID/HPRD) [PMID 16189514, 25416956]; MECOM (BioGRID) [PMID 32908313]; MED23 (BioGRID) [PMID 32908313]; MEF2D (BioGRID) [PMID 32908313]; MGA (BioGRID) [PMID 32908313]; MKI67 (BioGRID) [PMID 32908313]; MOG (BioGRID) [PMID 33194618]; MT-CO2 (BioGRID) [PMID 33194618]; MT1E (BioGRID) [PMID 32908313]; MT2A (BioGRID) [PMID 32908313]; MTOR (BioGRID) [PMID 29940807].
TRIM37 interacts with MVP (BioGRID) [PMID 33194618]; MYADM (BioGRID) [PMID 33194618]; MYH10 (BioGRID) [PMID 33194618]; MYH13 (BioGRID) [PMID 33194618]; MYH14 (BioGRID) [PMID 33194618]; MYH2 (BioGRID) [PMID 33194618]; MYH4 (BioGRID) [PMID 33194618]; MYH7 (BioGRID) [PMID 33194618]; MYH9 (BioGRID) [PMID 33194618]; MYL12A (BioGRID) [PMID 33194618]; MYL6 (BioGRID) [PMID 33194618]; MYL6B (BioGRID) [PMID 33194618]; MYL9 (BioGRID) [PMID 33194618]; MYO18A (BioGRID) [PMID 33194618]; MYO1B (BioGRID) [PMID 33194618]; MYO1C (BioGRID) [PMID 33194618]; MYO1E (BioGRID) [PMID 33194618]; MYO5A (BioGRID) [PMID 33194618]; MYO5C (BioGRID) [PMID 33194618]; MYO6 (BioGRID) [PMID 33194618]; MYOF (BioGRID) [PMID 33194618]; NACA (BioGRID) [PMID 33194618]; NAV1 (BioGRID) [PMID 32908313]; NBR1 (BioGRID) [PMID 32908313]; NCAPH2 (IntAct/BioGRID) [PMID 28514442, 33961781].
TRIM37 interacts with NCKAP5 (BioGRID) [PMID 33961781]; NCKAP5L (BioGRID) [PMID 32908313]; NCL (BioGRID) [PMID 33194618]; NCOR1 (BioGRID) [PMID 32908313]; NCOR2 (BioGRID) [PMID 32908313]; NEDD4L (BioGRID) [PMID 32916597]; NEXN (BioGRID) [PMID 33194618]; NFRKB (BioGRID) [PMID 32908313]; NGFR (BioGRID) [PMID 11279055]; NINL (BioGRID) [PMID 28718761]; NIPSNAP2 (BioGRID) [PMID 33194618]; NME1 (BioGRID) [PMID 33194618]; NNT (BioGRID) [PMID 32908313]; NOTCH1 (BioGRID) [PMID 32908313]; NOTCH2 (BioGRID) [PMID 32908313]; NPHP4 (BioGRID) [PMID 32908313]; NPM1 (BioGRID) [PMID 33194618]; NRIP1 (BioGRID) [PMID 32908313]; NT5E (BioGRID) [PMID 33194618]; NTNG2 (BioGRID) [PMID 33194618]; NUDCD1 (BioGRID) [PMID 32908313]; NUDT18 (IntAct/BioGRID/HPRD) [PMID 16189514]; NUP88 (BioGRID) [PMID 32908313]; OFD1 (BioGRID) [PMID 32908313]; P4HB (BioGRID) [PMID 33194618].
TRIM37 interacts with PA2G4 (BioGRID) [PMID 33194618]; PABPC4 (BioGRID) [PMID 33194618, 33259899]; PALLD (BioGRID) [PMID 32908313]; PARP1 (BioGRID) [PMID 33194618]; PBK (IntAct/BioGRID/HPRD) [PMID 16189514, 32908313]; PCCB (BioGRID) [PMID 32908313]; PCM1 (BioGRID) [PMID 32908313]; PCMT1 (BioGRID) [PMID 33194618]; PCNA (BioGRID) [PMID 33194618]; PDCD6 (BioGRID) [PMID 33194618]; PDIA3 (BioGRID) [PMID 33194618]; PEX5 (BioGRID) [PMID 28724525]; PFN1 (BioGRID) [PMID 33194618]; PFN2 (BioGRID) [PMID 33194618]; PGAM1 (BioGRID) [PMID 33194618]; PHB1 (BioGRID) [PMID 33194618]; PHB2 (BioGRID) [PMID 33194618]; PHLDB2 (BioGRID) [PMID 32908313]; PI15 (BioGRID) [PMID 33961781]; PIBF1 (BioGRID) [PMID 32908313]; PIK3C2A (BioGRID) [PMID 32908313]; PIP (BioGRID) [PMID 33194618]; PKM (BioGRID) [PMID 33194618]; PLEC (BioGRID) [PMID 33194618]; PML (BioGRID) [PMID 33194618].
TRIM37 interacts with PNKP (IntAct/BioGRID/HPRD) [PMID 16189514, 32296183]; POTEI (BioGRID) [PMID 33194618]; POTEJ (BioGRID) [PMID 33194618]; PPARG (BioGRID) [PMID 31301768]; PPIA (BioGRID) [PMID 33194618]; PPIB (BioGRID) [PMID 33194618]; PPP1CC (BioGRID) [PMID 33194618]; PPP1R10 (BioGRID) [PMID 32908313]; PPP1R9B (BioGRID) [PMID 33194618]; PPP2R5C (BioGRID) [PMID 33194618]; PRC1 (IntAct/BioGRID/HPRD) [PMID 10688190, 16189514, 19447967]; PRDX1 (BioGRID) [PMID 33194618]; PRKDC (BioGRID) [PMID 33194618]; PRR12 (BioGRID) [PMID 32908313]; PTBP1 (BioGRID) [PMID 33194618]; PTEN (BioGRID) [PMID 33194618]; PTPRK (BioGRID) [PMID 33194618]; PYGB (BioGRID) [PMID 33194618]; RAB10 (BioGRID) [PMID 32908313]; RAB11B (BioGRID) [PMID 33194618]; RAB1A (BioGRID) [PMID 33194618]; RACK1 (BioGRID) [PMID 33194618]; RAP1B (BioGRID) [PMID 33194618]; RARA (BioGRID) [PMID 33194618]; RASAL2 (BioGRID) [PMID 32908313].
TRIM37 interacts with RASD1 (IntAct/BioGRID) [PMID 25416956]; RAVER1 (BioGRID) [PMID 32908313]; RBBP6 (BioGRID) [PMID 32908313]; RBM10 (BioGRID) [PMID 32908313]; RBM25 (BioGRID) [PMID 33194618]; RBM27 (BioGRID) [PMID 32908313]; RBMX (BioGRID) [PMID 32908313]; RDX (BioGRID) [PMID 33194618]; RET (BioGRID) [PMID 32908313]; RFX5 (BioGRID) [PMID 32908313]; RHPN1 (IntAct/BioGRID/HPRD) [PMID 16189514]; RIBC2 (IntAct/BioGRID/HPRD) [PMID 16189514]; RNF169 (BioGRID) [PMID 32908313]; RNF6 (BioGRID) [PMID 26871637]; RNH1 (BioGRID) [PMID 33194618]; RPGRIP1 (IntAct/BioGRID) [PMID 26638075]; RPGRIP1L (IntAct/BioGRID) [PMID 26638075, 32908313]; RPL10 (BioGRID) [PMID 33194618]; RPL10A (BioGRID) [PMID 33194618]; RPL11 (BioGRID) [PMID 33194618]; RPL12 (BioGRID) [PMID 33194618]; RPL13 (BioGRID) [PMID 33194618]; RPL13A (BioGRID) [PMID 33194618]; RPL14 (BioGRID) [PMID 33194618]; RPL17 (BioGRID) [PMID 33194618].
TRIM37 interacts with RPL18 (BioGRID) [PMID 32908313]; RPL18A (BioGRID) [PMID 33194618]; RPL19 (BioGRID) [PMID 33194618]; RPL22 (BioGRID) [PMID 33194618]; RPL23 (BioGRID) [PMID 33194618]; RPL23A (BioGRID) [PMID 33194618]; RPL24 (BioGRID) [PMID 33194618]; RPL26 (BioGRID) [PMID 33194618]; RPL27 (BioGRID) [PMID 33194618]; RPL28 (BioGRID) [PMID 32908313, 33194618]; RPL29 (BioGRID) [PMID 32908313]; RPL3 (BioGRID) [PMID 33194618]; RPL30 (BioGRID) [PMID 33194618]; RPL31 (BioGRID) [PMID 33194618]; RPL35 (BioGRID) [PMID 33194618]; RPL35A (BioGRID) [PMID 33194618]; RPL36 (BioGRID) [PMID 33194618]; RPL36AL (BioGRID) [PMID 32908313]; RPL37AP8 (BioGRID) [PMID 33194618]; RPL4 (BioGRID) [PMID 32908313, 33194618]; RPL5 (BioGRID) [PMID 33194618]; RPL6 (BioGRID) [PMID 32908313]; RPL7 (BioGRID) [PMID 32908313, 33194618]; RPL7A (BioGRID) [PMID 33194618]; RPL8 (BioGRID) [PMID 33194618].
TRIM37 interacts with RPL9 (IntAct/BioGRID) [PMID 25416956, 33194618]; RPL9P7 (IntAct/BioGRID) [PMID 25416956, 33194618]; RPL9P8 (IntAct/BioGRID) [PMID 25416956, 33194618]; RPLP0 (BioGRID) [PMID 33194618]; RPN1 (BioGRID) [PMID 33194618]; RPN2 (BioGRID) [PMID 33194618]; RPRD2 (BioGRID) [PMID 32908313]; RPS10-NUDT3 (BioGRID) [PMID 33194618]; RPS11 (BioGRID) [PMID 33194618]; RPS12 (BioGRID) [PMID 33194618]; RPS13 (BioGRID) [PMID 33194618]; RPS14 (BioGRID) [PMID 33194618]; RPS16 (BioGRID) [PMID 33194618]; RPS18 (BioGRID) [PMID 33194618]; RPS19 (BioGRID) [PMID 33194618]; RPS20 (BioGRID) [PMID 33194618]; RPS25 (BioGRID) [PMID 33194618]; RPS26 (BioGRID) [PMID 33194618]; RPS27A (BioGRID/HPRD) [PMID 15885686, 33194618]; RPS28 (BioGRID) [PMID 32908313]; RPS3 (BioGRID) [PMID 33194618]; RPS3A (BioGRID) [PMID 33194618]; RPS5 (BioGRID) [PMID 33194618]; RPS7 (BioGRID) [PMID 33194618]; RPS8 (BioGRID) [PMID 32908313, 33194618].
TRIM37 interacts with RRAGB (BioGRID) [PMID 29940807]; RUFY2 (BioGRID) [PMID 33194618]; RXRB (IntAct/BioGRID) [PMID 26871637]; S100A10 (BioGRID) [PMID 33194618]; S100A11 (BioGRID) [PMID 33194618]; S100A9 (BioGRID) [PMID 33194618]; SAR1A (BioGRID) [PMID 32916597]; SBSN (BioGRID) [PMID 32908313]; SCAF8 (BioGRID) [PMID 32908313]; SCN9A (BioGRID) [PMID 32908313]; SCNM1 (IntAct/BioGRID) [PMID 25416956]; SCYL2 (BioGRID) [PMID 32908313]; SEC16A (BioGRID) [PMID 32908313]; SEC23IP (BioGRID) [PMID 32908313]; SEC24B (BioGRID) [PMID 32908313]; SERBP1 (BioGRID) [PMID 33194618]; SF3B3 (BioGRID) [PMID 32908313]; SFPQ (BioGRID) [PMID 33194618]; SIPA1L1 (BioGRID) [PMID 32908313]; SIPA1L3 (BioGRID) [PMID 32908313]; SKI (BioGRID) [PMID 32916597]; SLAIN2 (BioGRID) [PMID 32908313]; SLC16A3 (BioGRID) [PMID 33194618]; SLC25A3 (BioGRID) [PMID 33194618]; SLC25A5 (BioGRID) [PMID 33194618].
TRIM37 interacts with SMAD7 (BioGRID) [PMID 32916597]; SMG7 (BioGRID) [PMID 32908313]; SMTN (BioGRID) [PMID 32908313]; SMURF1 (BioGRID) [PMID 32916597]; SNAPC4 (BioGRID) [PMID 33961781]; SNW1 (BioGRID) [PMID 32908313]; SOHLH1 (BioGRID) [PMID 33961781]; SPATA2 (BioGRID) [PMID 32908313]; SPEN (BioGRID) [PMID 32908313]; SPICE1 (IntAct/BioGRID) [PMID 26638075, 32908313]; SPTAN1 (BioGRID) [PMID 33194618]; SPTBN1 (BioGRID) [PMID 33194618]; SQOR (BioGRID) [PMID 33194618]; SQSTM1 (BioGRID) [PMID 32908313, 34079125]; SRSF3 (BioGRID) [PMID 33194618]; SSBP1 (BioGRID) [PMID 33194618]; SSR4 (BioGRID) [PMID 33194618]; SSX2IP (IntAct/BioGRID) [PMID 25416956, 26638075]; STAU1 (BioGRID) [PMID 32908313]; STIL (BioGRID) [PMID 32908313]; SUB1 (BioGRID) [PMID 33194618]; SUGT1 (BioGRID) [PMID 32908313]; SUZ12 (BioGRID) [PMID 25470042]; SVIL (BioGRID) [PMID 32908313]; SYNCRIP (BioGRID) [PMID 33194618].
TRIM37 interacts with SYNE3 (BioGRID) [PMID 34079125]; SYNM (BioGRID) [PMID 32908313]; SYTL4 (IntAct/BioGRID) [PMID 32296183]; TANK (BioGRID) [PMID 32908313]; TBC1D2 (BioGRID) [PMID 32908313]; TBC1D2B (BioGRID) [PMID 32908313]; TCEANC (IntAct/BioGRID) [PMID 32296183]; TCF12 (BioGRID) [PMID 32908313]; TCP1 (BioGRID) [PMID 33194618]; TFAP2C (BioGRID) [PMID 35864973]; TGM3 (BioGRID) [PMID 32908313]; TIMM50 (BioGRID) [PMID 33194618]; TJP1 (BioGRID) [PMID 32908313]; TMED10 (BioGRID) [PMID 33194618]; TMOD3 (BioGRID) [PMID 33194618]; TNFRSF1B (BioGRID) [PMID 11279055]; TNRC6A (BioGRID) [PMID 32908313]; TNRC6B (BioGRID) [PMID 29395067, 32908313]; TP53 (BioGRID) [PMID 36252649]; TPM1 (BioGRID) [PMID 33194618]; TPM2 (BioGRID) [PMID 33194618]; TPM3 (BioGRID) [PMID 33194618]; TPM4 (BioGRID) [PMID 33194618]; TPTE2 (IntAct/BioGRID) [PMID 28514442]; TRAF1 (BioGRID/HPRD) [PMID 11279055].
TRIM37 interacts with TRAF2 (BioGRID/HPRD) [PMID 11279055, 30043491, 35310029, 35950370]; TRAF3 (BioGRID/HPRD) [PMID 11279055]; TRAF4 (BioGRID/HPRD) [PMID 11279055]; TRAF5 (BioGRID/HPRD) [PMID 11279055]; TRAF6 (BioGRID/HPRD) [PMID 11279055, 30254148, 32572790, 33839419]; TRIM21 (BioGRID) [PMID 33194618]; TRIM24 (BioGRID) [PMID 32908313]; TRIM27 (BioGRID) [PMID 33194618]; TRIM33 (BioGRID) [PMID 32908313]; TRIP6 (BioGRID) [PMID 32908313]; TTLL5 (BioGRID) [PMID 32908313]; TUBA1A (BioGRID) [PMID 33194618]; TUBA1B (BioGRID) [PMID 33194618]; TUBB (BioGRID) [PMID 33194618]; TUBB3 (BioGRID) [PMID 33194618]; TUBB4B (BioGRID) [PMID 33194618]; TUFM (BioGRID) [PMID 33194618]; U2AF2 (BioGRID) [PMID 33194618]; U2SURP (BioGRID) [PMID 32908313]; UBA52 (HPRD) [PMID 15885686]; UBASH3A (IntAct/BioGRID) [PMID 25416956]; UBB (HPRD) [PMID 15885686]; UBC (HPRD) [PMID 15885686]; UBE2D1 (BioGRID) [PMID 21143188]; UBE2D2 (BioGRID) [PMID 21143188, 30254148].
TRIM37 interacts with UBE2D3 (BioGRID) [PMID 21143188]; UBE2E1 (BioGRID) [PMID 21143188]; UBE2E2 (BioGRID) [PMID 21143188]; UBE2E3 (BioGRID) [PMID 21143188]; UBE2H (IntAct/BioGRID) [PMID 19549727]; UBE2U (IntAct/BioGRID) [PMID 19690564]; UBN1 (BioGRID) [PMID 32908313]; UBR5 (BioGRID) [PMID 32908313]; UGDH (BioGRID) [PMID 33194618]; USO1 (BioGRID) [PMID 33194618]; UTP14A (BioGRID) [PMID 32908313]; VCPIP1 (BioGRID) [PMID 32908313]; VDAC1 (BioGRID) [PMID 33194618]; VDAC2 (BioGRID) [PMID 33194618]; VIM (BioGRID) [PMID 33194618]; VIRMA (BioGRID) [PMID 29507755]; XIAP (BioGRID) [PMID 32916597]; XPO1 (BioGRID) [PMID 26673895, 32916597]; XRCC5 (BioGRID) [PMID 33194618]; XRCC6 (BioGRID) [PMID 33194618]; XRN1 (BioGRID) [PMID 32908313]; YAP1 (BioGRID) [PMID 32916597]; YBX1 (BioGRID) [PMID 33194618]; YEATS2 (BioGRID) [PMID 32908313]; YWHAQ (BioGRID) [PMID 33194618].
TRIM37 interacts with YWHAZ (BioGRID) [PMID 33194618]; ZBTB24 (IntAct/BioGRID) [PMID 32296183]; ZC3H11A (BioGRID) [PMID 32908313]; ZEB2 (BioGRID) [PMID 32908313]; ZMAT2 (IntAct/BioGRID) [PMID 25416956]; ZNF211 (IntAct/BioGRID) [PMID 28514442]; ZNF214 (IntAct/BioGRID) [PMID 28514442]; ZNF217 (BioGRID) [PMID 32908313]; ZNF263 (IntAct/BioGRID) [PMID 28514442, 33961781]; ZNF281 (BioGRID) [PMID 32908313]; ZNF318 (BioGRID) [PMID 32908313]; ZNF329 (IntAct/BioGRID) [PMID 25416956]; ZNF416 (IntAct/BioGRID) [PMID 28514442]; ZNF417 (IntAct/BioGRID/HPRD) [PMID 16189514, 25416956]; ZNF460 (BioGRID) [PMID 33961781]; ZNF484 (BioGRID) [PMID 33961781]; ZNF550 (IntAct/BioGRID) [PMID 28514442, 33961781]; ZNF554 (BioGRID) [PMID 33961781]; ZNF587 (IntAct/BioGRID) [PMID 32296183]; ZNF592 (BioGRID) [PMID 32908313]; ZNF610 (IntAct/BioGRID) [PMID 28514442, 33961781]; ZNF655 (IntAct/BioGRID/HPRD) [PMID 16189514]; ZNF677 (BioGRID) [PMID 33961781]; ZNF69 (BioGRID) [PMID 32908313]; ZNF74 (BioGRID) [PMID 33961781].
TRIM37 interacts with ZNF746 (BioGRID) [PMID 32908313]; ZNF776 (BioGRID) [PMID 32908313]; ZNF816 (IntAct/BioGRID) [PMID 28514442, 33961781].